# RELA (RELA proto-oncogene, NF-kB subunit)

Organism: Homo sapiens
Source: RegNetwork

Targets (959):
TFF3, IL1B, MCAM, UTP15, IL10, DQX1, CCL13, CD40, CTDSPL2, NFKBIB, SLC12A2-DT, PLAC1, TRIM67, AP4B1, MIR191, SELE, SEPTIN8, ICAM2, LTA, ASB2, CRP, HBEGF, RNF31, IL2RA, KCNB2,
ST13P4, WAC, MIR19A, TNFSF10, VEGFD, DLL1, GFM2, ZKSCAN8, ZNF487, HORMAD2, REL-DT, F3, CACNB3, REPS2, MIR1260B, TNFRSF13C, ATF6B, SEPTIN9, VCAN, APOL3, ATG16L2, SRF, ECE1, APOC3, STAT1,
CRHR1, IFNA1, ECSCR, MADCAM1, FOXJ2, TWIST1, GKN2, HIF1A, CXCL11, EGR1, MIR17, RHBDF1, HDAC1, S100A6, CLDN15, RAC3, FASLG, FOXP1, SYS1, TSLP, STAT5A, GPM6A, PPARA, HYAL1, AJM1,
GALR1, CASP8, NAMPT, NIPSNAP1, GPR68, VAC14-AS1, GFAP, RAB11FIP1, PEAK1, LST1, PLCL2, PPP2R2C, FKBPL, ATG9B, CD28, TNFRSF1B, CXCL3, CTNNB1, HMGB1, PSMA6, SLC4A8, TOR3A, IGF2, ARL6IP5, OR4P4,
NOS1, SLC30A3, CASP3, HOXA13, TP53, GDF7, DCTN5, NCAM1, FLOT1, TNFAIP2, TBK1, MUC6, BCDIN3D-AS1, IRF6, VEGFC, FGF17, TFE3, BTBD1, KCNS3, DEF6, RASSF5, HIVEP1, FOXO3, KSR1, MAP3K14,
LOXL3, TRPV3, TRIM31, DEFB4A, MAP3K1, IKBKG, EHF, F8, ANKRD33B, CDKN1A, HDAC7, KRT15, MGMT, SGPP2, TLR2, TSC22D3, TF, MAPK4, EBI3, IFNB1, CDH7, NTF3, DHRS7C, ARRB1, PAX8-AS1,
FBRS, NPB, INTS6, CASP9, PRKACA, BRCA1, PIM1, HLA-A, LDC1P, MUC5AC, CBX2, HMGN3, SERPINA3, B2M, SPPL2A, CD38, NR4A1, NFAT5, PPP1R13L, MARF1, TRAF3, REV3L, RAC2, MIR19B1, PTGER4,
PABPC4, PRTN3, ZBTB20, IQCC, DRAP1, SLC25A27, ZPBP2, MEFV, PIN1, ABCB1, VCAM1, SLC41A2, CDV3, PTX3, BMF, SNX20, MTPN, CYP3A4, RPRD2, PLA2G2A, PCYT2, NEK6, TP53BP1, AKAP8, ERAP2,
HTR3B, MIR218-2, CXCR4, KDM2A, SPATA32, PCDHAC2, LAD1, VANGL2, ALOX5, TGM2, CR2, CCL4, SEC23B, SPATS2, GOLGA7B, KPNA2, UNC5CL, IL12B, SPRED2, CD83, CSF2, PSMB9, CFTR, LINC01138, TRAF3IP3,
DRD2, PIGR, ESR1, CSNK2A1, CCDC107, IL1RN, LRRN2, BCL2L1, TRAF6, MEN1, ERAP1, TMBIM6, ADORA3, KIAA0040, BCL2, ARHGEF7, TLR3, CAMK4, GEMIN7, LRRC8B, LINC01366, LINC00926, LINC00606, SIRT1, BTG2,
ZBTB32, PAPPA2, SOCS3, TPBGL, MMP12, ST20, NOX4, CD74, STAT3, BGN, ZBTB1, MIR3191, NOL3, RELA, NEO1, KCTD11, NOL4, PPP2R1A, TICAM1, ZBTB14, ETNK2, FBXW11, ALG6, CCND2, HOXD3,
PPM1B, DUSP22, PDCD11, TRAF2, ING4, RNF25, MIR5004, SH3BP1, ABCA1, ACSS2, SMAD3, IL27RA, MIR4734, RARG, FFAR1, ASH1L-AS1, CCNL1, SPRED3, SNIP1, CHUK, AGXT, TLCD1, CXCL1, NPPB, CCR5,
AAMDC, FBXO2, IKBKB, CXCL2, ALOX5AP, EDN2, BAD, CLIP2, PLIN1, IRF1, NR4A2, TAF1, MIF, PEPD, SOCS1, MMP3, CREB1, TMEM86B, REM2, PPP2R2A, ALX4, RNF14, BDKRB1, CARD8, EPAS1,
TLE5, IL2, IKZF3, CCK, SSBP3, SYNE3, RHEX, SORL1, NFATC1, NFKB1, AP1S2, NLRP2, RPS6KA5, MSN, IL23A, SERPINB1, FBP1, TRIM39-RPP21, OPTN, SLC2A6, PPP2R2B, SLC9A2, PPP2CA, SIRT2, INAVA,
ADAMTS13, PATL1, ACTA2, CYP3A7, NUP153, GPR55, LPAR5, SP1, BTK, AUP1, GSK3A, FAM107A, RAP2C, GTF2B, SLC38A1, LSR, MIR3190, MST1R, PRCC, CFI, DCX, PROX1, LINC02363, PTGFR, DKK2,
SLAMF8, MIR330, PSMB10, CFLAR, AREG, BDNF, FAM219A, TWF2, NOTCH1, ADORA1, CDH1, TNFRSF4, ABR, MMP2, DSC2, PITX3, HMGA2, MAVS, HSPE1, RGS4, HLA-F, TRPT1, LEAP2, PTPN6, AIM2,
PTGES, XPO6, COL7A1, PRRT1, ACTB, TNFSF15, SUCO, GRK5, NKRF, C5orf58, RANBP1, HHIP-AS1, SAA2, GPR37L1, SYNPO, MIR18A, BTG2-DT, PCSK2, EHD1, DUSP9, CARM1, MAP3K7, IRAK1BP1, STRBP, IL1R1,
PIGM, HDAC3, FAS-AS1, HSD3B7, CDK9, CHEK1, AGER, LINC01465, CCR8, MLLT6, DYNLT4, MIR497, AKT2, VEGFA, WWTR1, FOXP3, PML, TLR4, MYO7A, SLC6A14, COL2A1, EGFR, CSRP1, GNRH2, OR7E91P,
CD58, SBF2-AS1, CYP2E1, MYBPH, CEBPB, TAP1, PPP2CB, GPBP1, OLR1, MARK1, SHC1, MYL1, ZNF506, PGLYRP2, FGF7, HMGXB4, SFTPA2, BIRC3, TAF4B, CT62, IKBKE, CCND1, NCOA3, CREB3, ALOX12-AS1,
YIF1A, DENND4A, SIN3A, USP19, SREBF2, SLAIN2, SOCS2, ICAM1, RXRA, KY, TNIP3, IER3, ZNF436-AS1, THBD, YY1, TRIM21, NUDT3, IRF3, CFAP91, SLC7A7, AATF, CD14, INSC, PTHLH, IGF2BP2,
CCL22, ZBTB10, SYNC, IMMP2L, MIR497HG, IPO5, CDH13, MUC5B, MIR5088, MAML2, ARHGEF2, OR2A25, SENP1, FLT3LG, HCST, RASSF2, MOGS, IL12A, MKNK2, NID1, ZBTB11, NRF1, CXCL5, MAP2K6, CCL2,
CHST8, TATDN1, MCL1, NFKBIZ, LOXL1-AS1, CDH5, PPP2R1B, MMP13, RAB35, LTC4S, FAS, LPL, RAC1, TUBGCP4, PLAU, CXCL6, SLIT3, IL19, CCL5, HNRNPF, GRWD1, DGKI, BICC1, MIR17HG, MIR20A,
FOS, MIR5700, WDR11-DT, DPF1, BIRC2, TAF11, LRRC4B, RAPH1, CREBBP, RHOD, A2M, MYC, TP53BP2, BACE1, OR13D1, PTEN, PIAS3, XIAP, SEC11C, RPH3A, MREG, TANK, BMP2, CXCL8, ANKFN1,
ZNF467, GLCE, DDX1, IL17A, NFKBIA, ELL2, SNCG, IL18, SFTPA1, SALL2, FGF8, RBM23, CCL3, HPCAL4, TAF6, PTPN13, AKR1B1, OXTR, IL4I1, COL11A2, COL1A2, LINC00623, ACTN3, NCOR1, RHBDL2,
STX11, NCF2, ADORA2A, GNL3, TMEM74B, KRTAP13-1, POU2F1, NEK8, DHX9, CCNB1, TCEA2, MAP3K5, PRKCZ, REL, MIR195, GRIN2D, CRABP2, CCL19, ITGAX, MRPL14, TNFRSF11A, DEDD, STK39, OLFM4, GTPBP1,
POU2F2, PARP1, COL1A1, HSD11B2, SERPINE1, MRM1, TBX21, LOC100507547, SEPTIN11, ADAMTSL4, TVP23A, JUN, WT1, NOS2, HDAC2, PRR7-AS1, AGT, SDC1, CDK6, CD40LG, MUC2, TNC, SMG1P2, IFRD2, RIMS3,
ORAI1, TRAF1, ADAMTS4, CXCR2, PGR, TRIM26, NOX5, PRPH, CCR3, TNFRSF10A, TRIB3, RNF167, NIBAN1, LIPE, SYT8, HMOX1, PCK2, KLK3, FN1, CES5AP1, TMEM253, POU3F4, PTGS2, NUP62, DALRD3,
OR10A3, LMCD1-AS1, PLAUR, COMMD1, ZSWIM8-AS1, BCL2A1, MAGI1, CCL20, BCL2L11, SH2B3, ESAM, GRIN1, KIF4A, UCN2, NMBR, TNIP2, TFF1, NTN1, NDE1, CTSB, NOLC1, IL1A, NR1D1, ABCG2, EML2,
EFTUD2, PLAAT2, ETHE1, SCAF1, HIP1, MIR3529, PPIG, NCOR2, EDN1, SOX5, KAT2B, FXYD2, ACTL6A, WNT5A, HOXD8, KCNK12, EML2-AS1, CDC73, SOX10, HOXC4, BCL3, LSG1, FCER2, HSPE1-MOB4, MMP9,
RPS3, DLX6-AS1, STAT6, HES1, EIF4G1, AMH, CASKIN2, FRMD6-AS2, TNIP1, MICA, BCL6B, AR, PDZK1IP1, MED11, NR3C1, HPSE, PLPPR1, TAP2, DAZAP2, HHIPL2, ACAN, TERT, VEGFB, CSF3, MIR99AHG,
RELB, DCLK1, IRF2, TRPC1, GATA3, BIRC5, LINC00938, VNN3P, DAP3, LOC100507472, CDK4, HSPB1, CEBPD, FSTL3, ARID5A, TMEM95, ZNF697, MIR484, HIVEP2, GSTP1, UBE2H, LINC-PINT, IL6, PDE3A, SMG7-AS1,
TUT1, TRAF4, ARID1B, CD86, SYS1-DBNDD2, FUS, JAK1, CYP19A1, AKT3, MT-CO1, EPHA6, CCR2, LBP, LCN2, MYOG, CAMTA1, CYB561A3, CSF1, HOXC10, CYP27B1, TNFSF14, KANSL1L, CPSF4L, RMI2, TNFRSF9,
STAT4, PDK4, AGPAT1, NOD1, VWF, IL17C, SNORD19, CACNA1G, ELF3, NFKBIE, CEACAM1, GNAI2, DLG4, MITF, MAP2K3, BTRC, MAFF, IL1R2, ZFAND2B, ZFP36, STX10, OR2A7, WDR11, GRINA, PPP2R2D,
HNF1A, CXCL12, KMT2A, GHRL, CD80, RGS1, FKBP9, IFNG, BHMT, RFC1, CXCR5, NLK, ITGB8, SDC4, MIR4285, FAF1, LPXN, BEGAIN, SLC35A2, MAT2A, EP300, CUX1, PTAFR, ZFP36L2, TLR9,
UBE4B, FOXE3, CCR7, GATA4, BCL2L14, GRM8, MIR601, THUMPD3-AS1, HDDC3, OST4, AKT1, NKX2-1, LINC01686, USP49, TMEM240, MMP14, CYP1A1, OR2K2, TRAF5, MUC17, CXCL10, TNFRSF10B, SEMA4C, RC3H2, NOS3,
MIR92A1, FLT4, TNFAIP3, PGF, IRF4, IGF2BP1, SNAI1, RIPK2, ZBTB25, PODXL, ST20-MTHFS, PIAS1, GADD45G, TIMP1, AFP, SAA1, HEXIM1, CCDC28B, MICOS10, LINC00944, E2F1, ARPC5, CAMK1D, TBP, TINAGL1,
TBX15, AHR, BRCA2, TAPBP, MAD2L2, MIRLET7I, RGS16, NFKB2, KREMEN2, ELF4, CAMK2A, TRIP4, FBXW9, MIR100, KMT2E, HLA-B, KCNT2, SOD2, GCLC, PIK3CD-AS1, TJAP1, TLR7, MMP1, MAP3K8, AP4E1,
JUNB, BTS1, CD69, PLEKHG6, PPP4C, PPARD, CALM1, RNPC3, IL4, IGF1R, BHLHE22, GNB1, BAX, MSC-AS1, TAPBPL, EPCAM, CCL11, UPP1, SH3GL2, TSC2, RARA, TASL, CCDC148, GPR132, APBA2,
ELAVL2, STARD13, TNF, MICOS10-NBL1, IRF7, LOC646626, SMPD2, KAT14, SMG9
